Body Height
Homo sapiens, Enrichr library DisGeNET

Set type: genes associated with a disease
Resource: https://www.disgenet.org

Genes (313):
RSRC1, GLI2, GFPT2, ILF3, SLCO1B3, SLBP, MYOM3, PDE11A, PRUNE2, KCNQ1, TMED10, METTL25, NME1-NME2, DAP, CD79B, ZNF483, PSMC3, ZBTB7C, PPP2R2A, AMZ1, ANKRD13B, UGT1A5, BCKDHA, GHSR, PDE8A,
ESR1, MYH7B, RHOD, DCBLD1, EPB41L1, H2BC6, SYNE1, BAG1, EFEMP1, ADAMTSL3, SLIT3, NFIC, MAP3K3, LOXL1, BCKDHB, MMP24, GCKR, FANCI, ADGRD1, LTBP1, BCL7A, TSEN34, ZNF142, ZFAS1, PIGF,
PML, CENPO, QSOX2, NLRP11, COL24A1, ADGRG6, MAML2, TRPM3, USH2A, ZNF638, EFR3B, CARNS1, LIN28B, PSORS1C2, PDE3A, EXTL3, PTPN14, UGT1A8, ZRANB1, DYNC2I1, IGF1R, NPR3, MYPN, SERPINH1, TASOR,
RSU1, RIPOR2, CDK10, FGFR4, CAPZA1, SMAD3, FGF18, ADAMTS17, STAT2, ADAP2, MIR4713HG, C12orf60, SH3GL3, PLAG1, FUBP3, CTU2, DEF6, PCSK5, ZNF76, GRK5, CRIM1, ELMO1, PRKG2, TNRC6B, UGT1A9,
POLG2, PHGDH, PRKCA, INSR, FNDC3B, B4GALNT3, FILIP1, VGLL4, FER, ECE1, LRRC37B, PPIL6, LINC02899, PHF20, MICA, ANAPC10, SBNO1, BCL2L2-PABPN1, ZNF367, LTBP2, BLTP3A, MYO9A, MIR3936HG, NME2, EML6,
MEF2C-AS1, SUCLG2, GNG12-AS1, CS, PPP3R1, CCDC91, IGF1, LINC02571, TMEM88, NUCB2, ITIH3, DDX6, ZNF652, CCDC88A, CCND2, SLC12A2-DT, KIZ-AS1, REST, FOLH1, POLR2B, GHR, CABLES1, PAPPA, RBL1, NHEJ1,
H6PD, WLS, TTLL5, PCCB, DNMT3A, ZBTB38, CDK5RAP1, KIZ, TET2, MICAL1, UGT1A3, CAMKMT, ZFAT, TRIP11, ACAN, NUCKS1, ZKSCAN8P1, ZNF341, CLOCK, TGFB2, BCL2L2, SLC38A9, CTSF, PROCR, UBD,
ARHGAP24, ZMIZ1, NIPBL, GABRB3, EIF2AK3, SMYD3, GDF5, PRKCZ, SPTY2D1, UGT1A7, OTUD7B, LPAR1, HMGA2, DNM3, SMCO3, NUP37, DNM2, NFATC4, TNXB, DTL, CNOT4, DIS3L2, DYM, C14orf39, HHIP,
SEPTIN2, DOT1L, KCNJ12, SAMD4A, KLHL1, UGT1A10, FADS1, CDK6, UGT1A4, OR51B5, TNFAIP6, DLEU2, DIPK1A, MYO9B, TLE3, CTBP2, FBXW11, KDM2A, GIT1, SLC23A3, PSMD12, STAU1, LIN28A, ATAD5, ARSL,
L3MBTL3, JAZF1, CMTM8, CYP19A1, PTPN9, SLC17A2, NCAPG, ZNF678, NUP153, CASC20, UGT1A6, CATSPER4, ACBD4, DIRC3, DOCK3, DUSP23, HHIP-AS1, PASK, CCND2-AS1, SLCO1C1, SLC1A3, EIF4E2, DNAJC27, NGFR, IPPK,
KIAA1549L, TEAD1, UQCC1, SMIM29, POU5F1, FLI1, SYN3, DLEU1, CEP63, VTA1, MAGI1, GATAD2A, PVT1, POLR2A, PAPPA2, PLEC, TGFB3, LCORL, DCLK1, SUPT3H, IMMP2L, SOCS2, RYBP, ETV6, PPARD,
KCNJ16, SPATA33, ANKS1A, SLC22A5, WWC2, GNA12, ILRUN, PSORS1C1, STAG1, PTPRJ, IGF2BP3, LINC01088, NSD1, NPPC, ATP13A2, MTMR11, PKN2-AS1, IL11, UGT1A1, RAD51B, ITPR3, COL11A1, MFAP2, CPN1, COL27A1,
APTR, SCMH1, CEP250, ANTXR1, PXMP4, CRADD, PTCH1, TSEN15, MPHOSPH9, LINC00471, ZNF462, TULP4, TTLL4
